Organism: Homo sapiens
Source: Human Phenotype Ontology gene annotations

Genes with this phenotype in their diseases (10):
- CHST3 (carbohydrate sulfotransferase 3): CHST3-related skeletal dysplasia (ORPHA:263463, very frequent)
- COL11A2 (collagen type XI alpha 2 chain): otospondylomegaepiphyseal dysplasia, autosomal recessive (OMIM:215150); Autosomal recessive otospondylomegaepiphyseal dysplasia (ORPHA:1427, occasional)
- COL2A1 (collagen type II alpha 1 chain): Kniest dysplasia (ORPHA:485, very frequent); Kniest dysplasia (OMIM:156550); Dysspondyloenchondromatosis (ORPHA:85198, very frequent)
- GNPNAT1 (glucosamine-phosphate N-acetyltransferase 1): rhizomelic dysplasia, Ain-Naz type (OMIM:619598, 6/6)
- KIF7 (kinesin family member 7): Macrocephaly with Multiple Epiphyseal Dysplasia and Distinctive Facies (OMIM:607131, 5/5); Multiple epiphyseal dysplasia-macrocephaly-facial dysmorphism syndrome (ORPHA:166024, very frequent)
- LIFR (LIF receptor subunit alpha): Stüve-Wiedemann syndrome 1 (OMIM:601559, 11/14)
- MATN3 (matrilin 3): Spondyloepimetaphyseal dysplasia, matrilin-3 type (ORPHA:156728, occasional)
- SMARCA2 (SWI/SNF related BAF chromatin remodeling complex subunit ATPase 2): intellectual disability-sparse hair-brachydactyly syndrome (OMIM:601358, 1/3)
- SRCAP (Snf2 related CREBBP activator protein): Floating-Harbor syndrome (ORPHA:2044, occasional)
- TRPV4 (transient receptor potential cation channel subfamily V member 4): metatropic dysplasia (OMIM:156530, 24/24); spondylometaphyseal dysplasia, Kozlowski type (OMIM:184252, occasional)

Further genes annotated to more specific terms (4):
CCN6, HOXD13, KAT6A, RAB33B

Phenotype: Enlarged joints
Increase in size of one or more joints.
Identifier: HP:0003037
Parent terms: is a Abnormal joint morphology
Child terms with annotated genes: Enlarged interphalangeal joints (6)
